S100A5 (Homo sapiens): relations recorded in curated interaction databases

S100A5 interacts with AREG (IntAct) [PMID 19740107]; CACYBP (IntAct) [PMID 31837246]; CAPZA1 (IntAct) [PMID 31837246]; CEP20 (IntAct) [PMID 31837246]; CEP43 (IntAct) [PMID 31837246]; MDM4 (IntAct) [PMID 31837246]; MYH9 (IntAct) [PMID 31837246]; SLC8A1 (IntAct) [PMID 31837246]; TNFRSF6B (BioGRID) [PMID 33961781]; TP53 (IntAct) [PMID 31837246]; TRPM4 (IntAct) [PMID 31837246].